HUP-T3
Homo sapiens, Harmonizome dataset Klijn et al., Nat. Biotechnol., 2015 Cell Line Gene Expression Profiles

Set type: cell line
Association: gene-cell line associations by differential expression of gene across cell lines
Measurement: gene expression by RNA-seq

High expression (592):
FTSJ3, METTL2A, COG1, MTNAP1, VCF1, TLK2, PSMC5, GTF2H3, PPTC7, BRI3BP, CPSF4L, SMARCD2, DCAF7, GPN3, TMEM51-AS1, MAL2, DDX55, TMED2, ATP2A2, SBNO1, MED13, CEP95, TCHP, POLG2, DLG5,
MELK, SNRNP35, LOC100131132, AACS, KMT5A, VPS29, TUBGCP4, SART3, PRR29, PTPRB, CORO1C, LRRC37A3, CCDC47, PHF20L1, ARHGEF28, SEC24B, DLG5-AS1, RPS24, SAMD12, DDX5, UBE3B, IQCK, TANC2, DIAPH3, DDX42,
ATAD2, TOPORS, LDLR, CFAP20DC, POLR3A, TJP1, TACO1, ZNF664, KNOP1, C1orf116, MBOAT2, DHX37, CYB561, SMURF2, KHDRBS3, LRATD2, TEX2, UNG, MIR3064, RAD50, DERL1, SH2D3A, KAT6A, CASK, TRIP10,
DDIAS, CTDSPL, ZNF165, RILPL1, MMAB, DOCK6, SMC5-DT, LOC390806, PKN1, FBXO28, ZNF562, TICAM1, SAMD9, PICALM, MSMP, FAM91A1, TRPV4, ADK, TMEM200B, MIR1181, AP3M1, CD2AP, FHIP1A, LRRC57, ERBIN,
PPP1CC, NCEH1, NIPAL1, RBMS2, INO80, HSBP1L1, RGP1, GIT2, LRRC8E, SGMS2, AAK1, INSIG2, DENND6A, NR1D2, FAM111A, LOC100128130, CDC14B, MTBP, SSH1, GLTP, C8orf76, MAP3K21, ATP6V0A2, ANKRD13A, NCKAP1,
ACO1, LOC100506286, PSMD12, NTAQ1, USP24, ASAP2, PHLPP1, ANAPC7, ZHX1-C8orf76, OCLN, AKT3, FLNB, FAM120A, EPB41L2, GPRC5B, SETD2, ELOVL6, TBC1D31, ZSWIM4, EIF2AK4, RIF1, BMAL2, FICD, WASHC5, EIF2B1,
KCTD10, HUWE1, MLXIP, OXSR1, TXK, KNSTRN, STXBP2, ITPRIPL2, RELL1, ALKBH2, PNPO, AHCTF1, GNE, SOCS6, TLCD4-RWDD3, GPAT4, SPOPL, RASA1, UBA6-DT, DENR, ERN1, ETAA1, DAPK1, CDC6, LOC100287290,
SMG1, NOL11, NBR1, ARPC3, LMAN1, RNF38, ZNF544, PPIF, EHBP1, PLEKHM1P1, GNPNAT1, ANXA7, GINS4, TYW2, TMOD3, SH3RF1, SLMAP, MYH16, FCHO2, MAPKAPK3, RPE, TRIB1, DNAJB1, ECD, MRE11,
TMEM126B, CDC37, RAB5A, PALS1, ASXL2, YTHDF2, VPS37B, GADD45A, HELZ, SNRK, LOC100506860, NT5C3B, LOC100129104, KCNQ4, AGAP1, QNG1, TLCD4, SNORA23, ST3GAL1, PPP1R26, ZNF702P, TJP2, DSG2, NEDD4L, ALPK3,
GPRC5A, FAM216A, KPNA2, RARB, HBEGF, DCAF1, TMEM126A, ATP9B, CLIP4, ARHGEF39, NOCT, SIMC1, SEC24C, MYO5B, PIGV, ABI3BP, TIGD2, EMP1, PLCD1, OTUD4, ZNF317, NUCLEOLIN, CEP295, TMED5, RAP1GDS1,
LOC100132215, URB2, CLOCK, SDCCAG8, QSER1, BROX, CDIN1, MACF1, AGO2, STIL, TMEM245, SAMD8, STK3, TAF2, CHST3, MKRN2OS, EVI5, COX18, HECTD1, SEC14L1P1, CARM1, M1AP, PRMT3, PRKAR2A, BIRC6,
KLHL2, NUP98, EIF4E, ADAM10, ANKRD17, EGLN1, HMGN2P46, DNAJC7, PPP3CA, POMGNT2, ASCC1, TBC1D5, GDE1, OSBPL3, MET, BRCA1, VILL, VWA8, ANTXR2, DOCK9, FBXW11, SCOC, AKAP3, PTK2, MACROD2,
PDE4A, AP1S3, CDK14, CLTA, KDSR, FAF2, DHRS7B, ENOPH1, MIR4315-2, PRRG4, MAP3K20-AS1, LOC100505549, SETD7, SRFBP1, ADCY3, BRCA2, ABHD10, YY2, CREB1, DNAJC1, MPHOSPH8, MST1R, IL32, SMURF1, ANLN,
PANX1, F3, DIS3L2, CEP112, TGFBR3, EMC3-AS1, GID4, ANKLE2, MAP3K20, SLC44A2, SBF2-AS1, NAA15, RAD23A, BMI1, PTPN9, SNORA50A, SHROOM3, INAFM2, MAP4K3, TATDN1, TP53BP2, LINC00467, RNF139, ADSS2, AUNIP,
SBDSP1, SPAG9, LSMEM2, DCAF4L1, EIF2AK2, POLK, GALNT1, PER3, COMMD3-BMI1, XPO4, SLC35E1, NR1D1, MAST4, ADNP2, NMT1, BACH1, SLC38A5, RILPL2, BPTF, FIRRM, PTPRF, FLNB-AS1, TMEM192, RIGI, VPS4B,
KCMF1, CFAP97, NSMCE2, PRECSIT, SEMA7A, TMBIM1, FLII, MTREX, E2F8, DOCK7, DLG1-AS1, RAB33B, ELOVL7, MED18, TFPI, DNAJC10, THUMPD1, ALCAM, CMTM7, MBD5, MANEAL, MRPL13, CLIP1, ANXA3, DENND1C,
HOOK2, RBM47, STARD13, HPSE, ATP8B1, CHD1, UGCG, COPS2, PERM1, ARHGAP29, CMPK1, GPD2, ANK1, DUSP10, DHDH, DNAJB12, SCLT1, KLF4, DNAJB14, LSM3, WHAMM, GAMT, MORC3, MPRIP, ATXN7,
TMEM51, RFC1, NFXL1, YES1, LRIG3, PODXL, MECOM, MAP2K1, DIAPH1, UEVLD, NDUFB9, USP43, PP2D1, TANK, DIAPH2, UBE2E3, FANCM, PVT1, TZMP1, CCDC90B, CHTF8, ZNF791, COX19, IL23A, MAP3K5,
DDX52, DFFA, ABHD17C, GIPC1, PLAU, TIMM29, GART, MBD2, PLEKHN1, CUL3, CMTM6, GALNT7, ZNHIT6, GUF1, MIEF2, HDLBP, PPP2R3A, LAMC2, MIR4435-2HG, LSM12, WNT3, HAUS2, TMEM185B, RAPGEF6, EHF,
ITPR3, BTBD8, AMMECR1, SBNO2, HDAC9, COXFA4L3, ABCA1, ARHGAP27P1, DSCC1, LOC401052, EME1, C10orf55, MCU, LARP1B, KLHL5, ESAM, HEATR3, LOC728730, HROB, IFIT2, PTER, LIN54, DENND1A, BZW1, LOC100506325,
SPIRE1, TAF5L, FBXL13, NUDT6, GCOM1, ANKRD33B, ALG2, NSMCE1, ADAMTS6, PARP8, FOXD2-AS1, TMX2-CTNND1, LRRC59, LRBA, MIR5047, ILF3-DT, DCTD, ANKS6, GINS3, VANGL1, CAB39, TRIM44, SLC9A7, POLR3E, CGN,
TM4SF1, NACC1, HEATR1, NCOR2, LIAS, CREB3, ZDHHC13, FAM111B, BLZF1, MIR3940, G2E3, SKAP2, ELAVL1, ZMYM5, TMEM161B, LIPH, SPTBN1, PNPLA6, MLH3, TCTN1, AFG2A, SNX24, NME6, METTL15, NOS1AP,
HSPA4L, IGDCC4, LOC100293704, CDCP1, FYCO1, HEXA-AS1, ARHGEF18, CDC27, GALNT12, N4BP1, STAP2, NBEAL1, RFT1, SLC43A3, USP12, ZNF561, DDX60, WASF2, ADGRE5, FAF1, COQ2, C12orf76, F2RL1, BUB1, EEF1A2,
CYP4V2, VRK2, TMEM65, CHML, ARRDC3-AS1, KPNA6, ANO1, MIR3614, TMC5, POLR1B, ZDHHC20, CTNND1, GOLGA4, SMIM14, SYNJ2BP, FAM86HP, TBC1D1

Low expression (966):
GRB2, SMUG1, ZC3H10, MTG1, METTL25, CYBC1, LZTR1, ZNF428, PSENEN, NRG4, SLC35E3, LIN7B, ATP5MC2, TMEM91, TUBA8, B9D2, NPFF, UBOX5-AS1, SRRM5, PWP1, LZTS2, RAB4B, CCDC97, MAP4K1, C6orf163,
TRPV1, PPP5C, THAP8, SLC25A16, SLC25A45, KCTD2, RYR1, MPIG6B, MIA-RAB4B, ASPSCR1, NDUFB8, FGFBP3, GRIN2C, COX15, CABP7, MYG1, EXOC7, SNORA53, SDF2, USF2, AAAS, SUPT5H, SLC25A11, PIANP, HAUS5,
CDH23, TFIP11, MYH7B, DDX17, NAT9, CHRNA10, JMJD6, SCARF1, NR2C1, SPRN, LOC100335030, FAM43A, FOXN3, CYTH2, ZNF576, TBCB, TAB1, SELENOO, COL2A1, FRA10AC1, CNPY3, MRPL43, LDB1, FOCAD, SNORD42B,
ATG101, LRRC73, LOC100653137, MIR4461, ZNF574, LSM14A, PRKAB1, WASHC2C, ABHD16A, TIMM23B, ANAPC4, MCRS1, RBM42, PRPSAP1, ZACN, CDK3, IRF2BP1, TNRC6C, TXN2, DMAC2, PRKAG1, DLK2, PTPRG-AS1, LOC729737, ADORA2A-AS1,
GNMT, SNORD42A, KIN, ECH1, ASCC2, ZBTB3, SH3PXD2A, MRPL38, RING1, BSCL2, INCA1, DGCR6, SPHK2, SNORD97, NUP85, MED29, WDR11, MSI1, KCNH3, KLF13, GGA1, LIN37, CABIN1, CSAD, ZNF22-AS1,
LOC100506551, RAB4B-EGLN2, COPZ1, ERAL1, GTF3C6, ZMAT5, QPCTL, PLD3, SAP30BP, CSNK1D, UBE2O, RECQL5, MCRIP1, TDP2, ACTR6, TENT5C, MTHFR, U2AF1L4, ANKRD54, NOL7, ASB8, SOS1-IT1, NDUFA12, TARBP2, LOC100379224,
DRC10, WDR25, FBXW8, TOM1, VAMP1, GPS1, ANAPC11, WASH7P, NOP53, DENND6B, ZNF224, UBOX5, PAQR6, FBF1, FAM161B, PYM1, WSB1, RIC8B, MIR4453, ZNF713, PPIL2, TEN1-CDK3, MIR3934, ACOX1, NARF,
THAP7, HEXD, LOC100129216, NSFL1C, NT5C, ZNF638-IT1, PSMF1, EFR3B, EOLA1-DT, GABARAP, NEK8, UNK, LETMD1, PCED1A, SMG9, LMBR1L, NME9, EID2, RARS2, SERTAD3, DRC9, ATXN3, DPY19L3, SCIMP, PSAP,
DGCR6L, MIR4800, DYRK1B, ETV2, TIMM50, ATP8A1, DPH1, UFD1, RNF185, PCBP2, PDZD7, TSLIG3C, CDC40, FRMD8, XRCC1, CLIP3, ATP5PD, PRO0611, CDNF, FGD5, LINC01465, HNRNPA1, EWSR1, TMEM220, RPAP3,
SNORA71E, SGSM3, METTL23, RHBDD3, LIG1, SRSF9, SLC25A3, PAF1, MIR877, IFT46, TMEM266, ZNF571-AS1, MINDY3, PPHLN1, SLC61A1, SUPT6H, SUOX, CTBP1-AS, BAK1, LOC100130331, ACAD8, RNA28S5, COX6A1, DDX24, SPPL3,
CALM3, PROSER3, PDE7A, LRP4, INPP5K, ADAM1A, SNORD48, SLC1A4, FDXR, LOC100130357, SCARNA16, PCDHB14, RNF167, FUBP1, CCDC9, ZNF225, LOC100287944, ARHGDIA, RSKR, BRF1, ZNF70, ZNF235, GATC, PNCK, HNRNPUL1,
RFNG, ERCC1, FAM227A, ALKBH6, ATP5MG, RAB35, SPATS2, NAALADL1, NAPA, IFT122, RBM20, POLR3F, AP5S1, TROAP, NKPD1, MXD4, WDR27, PPIEL, AKT2, CTBP1, APPL2, ZNF133, PSD, NOL12, BOC,
ASF1A, ERF, NCBP3, ARRB2, PSMB3, PRPH, TRAPPC4, TAMALIN, RPS19BP1, ITGAE, TMEM94, HSPA12A, TAGLN, UBE2N, ACO2, LOC100652925, TRIM9, DCST2, SIRT7, RAPGEF4, C19orf47, POLR2F, IKBKG, RDH5, HIKESHI,
RNF10, LAGE3P1, WARS1, COPS5, BAX, PIGS, KCNIP2-AS1, EGLN2, HINFP, FKRP, BLOC1S2, BORCS6, IRGQ, PRDX5, ZBTB49, OVCA2, COX14, TBC1D20, BPHL, HHIPL2, VWCE, ZFYVE27, CEP164, WDR37, ANAPC5,
SNORD52, SNORD14E, CDK2, TMEM121B, SUMO2, TRAF3IP2-AS1, ZNF283, SOWAHD, CRELD2, DAZAP2, PRAF2, CENATAC, KCTD15, POLDIP2, SMARCB1, SARS2, SLC25A28, ABT1, TXNRD2, FBXO7, ZNF22, RAB5B, LOC100507487, ECHS1, NUCB1,
LOC283693, KLHL41, TMBIM4, GGA3, GPATCH1, ZNF830, RITA1, MAN1C1, PSMD8, NLK, ABCB6, MAT2A, PEPD, ALG12, CLPTM1, TECPR1, MTRNR2L1, EIF3K, METAP2, CRNKL1, KIZ, TCAP, YPEL1, ATP6V1B2, NHSL1-AS1,
ZNF383, LOC100652894, LOC90834, RASIP1, RIBC1, KRABD2, ZNF93, NRN1L, NUFIP2, UQCC3, RAD51D, FLJ37035, PFDN5, RABL2B, ZNF517, TOP3B, FHIP2B, TFAP2E, KLC4, AP5Z1, RPL23AP64, LOC283038, FLJ38717, APOE, TBX1,
LRRN4CL, IDH3B, SIPA1L2, RTL10, C11ORF48, PLA2G6, CARD8, DENND4B, MFSD11, COQ8B, KPTN, L3MBTL2, MIR4746, DCXR, TMEM175, SIRT4, SNRNP48, MRPS7, ARMC1, TTLL1, CCNK, PREP, ZNF513, ARHGEF26, PCDHB10,
DRC8, DLAT, SGSM2, TSTD3P, BMS1P20, ZDHHC17, SFXN5, C4B_2, DMPK, VPS16, DENND10, PSMD9, RPS15AP10, RBX1, ERP29, SNORA5C, SNRPB, COX6B1, CERS5, MRPS12, TCF25, HNRNPF, DYNLT2, LOC284600, ZFP14,
SLC38A12, LOC100506679, HCFC2, MIR4700, ZNF706, SOAT2, FOXK2, LIME1, CSPP1, SMG6, KCNIP2, MMP24, DTNBP1, TINCR, XXYLT1, MTERF2, ASPRV1, BRF2, ZNF708, TRIM65, ACADS, TMEM254-AS1, DHX34, DZANK1, SMARCD3,
LAG3, ZNF571, ZNF526, ZNF230, GAK, WASHC1, MAEA, C4B, TMEM242, SYMPK, CUTC, POLL, ACTMAP, RPS16, YEATS4, CCDC106, DNAJC14, MMP19, TACR2, SLC6A16, SERPINF1, GRHPR, PELP1, KCNJ14, ENTPD7,
SDF2L1, POLR2I, SCO2, USF1, DHTKD1, SAE1, ACTR1A, FAM204A, MC1R, MSH5, SUMF2, ATP6V1G2, FN3KRP, WHR1, GGCX, MARCHF5, EVL, LOC732360, TEN1, ALDOC, RRAGB, TRAPPC1, ATF1, UNC119B, MON2,
LIG3, TMEM44, MT-TL2, PPP5D1P, MTAP, ALYREF, LAP3, C17orf107, ZNF202, RNF5, TDG, TRMT6, EIF4ENIF1, MORC2-AS1, TP53I13, EFCAB5, GSK3A, HPS1, C12orf43, MEGF8, PYCR1, RABAC1, HIC2, SHBG, CNOT2,
POP5, PATZ1, ATP6V1H, RGL4, ESS2, MIR3656, SLX1A, PEX6, SNORD86, RSRP1, BLOC1S1-RDH5, ERO1B, SOX15, TBC1D10C, EXOSC1, TMEM254, ZNF100, CILK1, NUP107, LOC100506458, SNAP29, C4A, MED12L, PPOX, ACOT13,
RNGTT, PARP11, REEP1, ARFGAP1, RPS20, CHUK, ADD1, MRPL18, TMEM198B, KDELR1, C17orf75, AQP11, TIAL1, DMWD, RNF34, ADGRA2, FBXL15, C1D, NOSIP, NECAB3, APAF1, MCM5, HMGN3, UQCC1, GALK1,
MINPP1, IL11RA, RIOK1, SIVA1, ZNF226, SNRPB2, POLM, GALNT18, SNORA59A, MEA1, MRPS26, GLYCTK, AUTS2, YIPF3, ZNF599, UBB, ACTA1, CCDC154, RPGR, SEPTIN9, ACOX3, MEX3B, RPS19, C6orf62, RHOT1,
SAXO6, DCDC2B, IRF7, WBP1, WBP1L, LSM1, RNPC3, MSH5-SAPCD1, VTA1, HNRNPL, SHKBP1, C20orf204, PSMC4, SRSF2, EXOC2, RWDD1, ZNF248, GNG3, EXOC4, POLR3H, TAF6L, PCYT2, TBK1, TMEM230, POP4,
PRRT1, SAMD15, GRIK5, LHPP, LOC728024, EPCIP-AS1, PPT2-EGFL8, DENND5B, PPP1R37, TRIM17, SNHG32, CALCOCO1, TRIM52-AS1, SLC25A1, STAC2, RAC3, NCAPH2, FLYWCH1, NAALAD2, YIF1A, ADSL, VMA12, DDX50, OGFOD3, MAP3K12,
INO80B-WBP1, CIC, RPP21, PTPRG, EGFL8, UBA2, SPEF1, NDUFA6-DT, CRTC1, SLC37A4, PCNA-AS1, LYSET, ZNF45, DBNL, DPCD, FAM120B, CFAP61, ZNF527, FBXO46, SPPL2B, CHADL, UBE4A, ADO, CDPF1, PPP1R12A,
CFAP73, ZFTRAF1, POU6F1, IKZF4, DAPK2, NAA20, ARF3, LOC284009, SMIM26, CSRNP2, TEPSIN, CLASRP, GNB4, TBCC, CTNS, BLOC1S1, TBP, SDHD, AMHR2, ASRGL1, ZNF181, IFT20, RNF214, NFRKB, TTC31,
AKIRIN2, SNORD14D, SNORD57, NME3, IGFLR1, TMEM14C, GPR162, LRPAP1, DIP2B, SS18L1, ZNF573, SMARCD1, EDRF1, UTP6, EEF1AKMT2, THOC5, MIS12, SESN1, ASIP, C6orf89, CYC1, LOC100506596, ESPL1, UNC119, NDUFB1,
MEIS3, NELFE, SLC60A2, ORMDL2, DIPK1A, SNAI3, NPB, RPS6KC1, WDR41, RETREG1, CDS2, CHKB, TYSND1, HOXC6, IDH1-AS1, LOC283922, POLN, PPT2, EIF4E3, VPS72, TBC1D22A, PCSK7, TTC14, ZNF641, STRA13,
LOC728752, HYOU1, FABP6, AP2S1, PTPRA, BCDIN3D-AS1, ZNF565, MAPKAPK5-AS1, TLR9, CYP2D6, TAF1C, PSMG4, FAM184B, SSBP3, DENND10P1, ZNF875, BICRA, ZC3H4, AGER, SKIC2, PEBP1, ZNF585A, NIPSNAP3A, ZNF880, ZNF493,
PTS, AARS2, DXO, DRG1, PIPOX, LOC100288778, SNX3, TPST2, OVOL3, OGA, LOC439994, CCAR2, PHF5A, EDEM2, INAFM1, MARK3, TRAPPC14, ERGIC3, UROD, MYPOP, JDP2, FAM156A, AMH, FSCN2, BCAT2,
WDR13, LRRC40, SSR1, PCGF3, SGPL1, SFI1, ZNF37A, CMTR1, CHKB-CPT1B, HIRA, APBB3, ARMC2, BBS1, SRP68, TADA2B, FAM229A, FLACC1, MIF-AS1, ZNF76, ARHGAP4, CISD3, FLYWCH2, SEPTIN6, DCUN1D5, CLDN15,
COL5A1, UBE2V2, MIAT, BRMS1, RNF24, ADORA2A, ADAMTSL4, MMUT, SMDT1, PRPF19, LRP5L, SETD1B, SCARNA15, SNORD88C, CCT2, CCDC61, PTCD1, WTAP, SAMM50, FYRD1, RNF215, TRMU, SLC2A11, MTMR3, SLC4A8,
CNTROB, BCKDHA, HSPB6, HNRNPA0, PRR19, PHF12, KLHDC3, LOC100507547, HDAC10, ELP5, BNIP3, MIF, BBS4, SLC2A9, NPAS1, TFCP2, ASH2L, HDHD5, SLC25A51, WBP11P1, ARHGAP33, KDM7A-DT, KCNRG, ALDH4A1, ANKS1B,
LINC00342, TARS3, CEMP1, SNORD23, B3GAT3, PCNA, FOXRED2, MT-TS2, LASP1NB, GYS1, RAPSN, MIEF1, SNORD110, ABCC10, GREB1, FBH1, HSPA12B, GGH, GUSBP11, STK36, RTF2, LOC100506544, RBCK1, RGS12, TAOK1,
SAXO2, RFC5, TTI2, GRAMD1B, HTATSF1P2, CELF6, SNORD84, RBAKDN, DAXX, IPO5P1, C2orf72, FRS3, VPS36, UNC5B, SNORA60, PAFAH1B3
